# acetate metabolic process

Organism: Homo sapiens
Source: Gene Ontology annotations
Aspect: biological process
Evidence codes: IEA electronic annotation

The chemical reactions and pathways involving acetate, the anion of acetic acid.

Genes annotated directly (1):
- ASPA (aspartoacylase): involved in, IEA

Further genes annotated to more specific terms (2):
ACSS1, ACSS2

Identifier: GO:0006083
Synonyms: acetate metabolism
Parent terms: is a monocarboxylic acid metabolic process
Child terms with annotated genes: acetate biosynthetic process (2)
